Organism: Homo sapiens
Source: miEAA, NPInter mature

microRNAs (1):
- hsa-miR-486-3p

microRNA set: SRSF3
